Gene set: PMC3922035 F5
Species: Homo sapiens
Database: Enrichr library PFOCR Pathways 2023
Study: PMC3922035
Set type: genes read from a pathway figure of a published paper
Resource: https://pfocr.wikipathways.org/

Genes (10):
CALU, PNP2, MPC2, SYNCRIP, FLNB, PNP, TIMP2, CLU, VIM, CTSO
